Organism: Drosophila melanogaster
Source: Gene Ontology annotations
Aspect: cellular component
Evidence codes: IBA biological aspect of ancestor

Genes annotated directly (1):
- ClpP (Caseinolytic protease proteolytic subunit): part of, IBA

Further genes annotated to more specific terms (1):
- ClpX (Caseinolytic protease chaperone subunit)

GO term: endopeptidase Clp complex
A protein complex comprised of members of the ClpX, ClpC, ClpD, ClpP or ClpR protein families. ClpPs are the proteolytic subunit of active complexes, and ClpA and ClpX form the regulatory subunits. Enzymatically active and inactive complexes can form.
Identifier: GO:0009368
Parent terms: is a catalytic complex
Child terms with annotated genes: mitochondrial endopeptidase Clp complex (2)
